Transcription factor: HEY1 (hes related family bHLH transcription factor with YRPW motif 1)
Species: Homo sapiens
Database: ChEA3 tissue library, breast
Content: genes co-expressed with the factor in samples of this tissue

Co-expressed genes (300):
IRS4, HOXD13, RP6-24A23.6, CRYGD, MANSC4, MSMP, TMEM200C, PRAC1, LIN28B, ISG15, HOXD11, BEND4, POU4F1, CALCB, CCDC181, LRCH2, ZNF248, RP11-703I16.2, NEFL, KRABD2, IGF2BP1, ADAMTS1, HOXB9, SLIT2, H2BC27P,
LINC02693, HOXB6, PLAT, PRSS3, ZCCHC12, MTCO1P55, DIPK1B, H2AC19, DASS-161H22.6, H4C12, GPR151, RP11-434D2.9, RADX, NRP1, RP11-480G7.2, FOXG1, GPR50, UTS2R, ALDH1A2, PGM5, RP5-1065J22.4, CFAP276, MPI, RP11-751K21.1, DRC9,
ZNF79, OLIG2, EYA4, ITGB1BP2, RP11-777B9.1, GSTM3P1, AMOT, ZIC5, ZNF503, RP11-203L2.3, EN2, CTB-180A7.8, TBX20, ZMAT5, JUN, ADAM11, FAM217A, IFNA11P, CSNK1E, NDUFS7, GDF7, TLE4, ZNF711, FOXL1, KLB,
MTATP6P15, DFFA, TMEM121, OR55B1P, OR4A14P, RPL15P4, PHKA1P1, RP11-373A6.1, TMEM255A, RP11-616M22.9, BRAT1, TRPC5, EIF5P2, DKK1, LNP1, HOXB5, AC243734.1, ATF4, SALL1, DVL1, RP1-313L4.4, RP5-1099C19.2, HAUS6, ATP6V1G2-DDX39B, CCDC17,
KLHL15, MSH4, ADGRL3, ZNF326, ZCCHC18, NDUFB9P1, CICP16, HOXC4, KDELR3, IGLVI-38, AC079781.5, IGLCOR22-1, RP11-345F18.1, KIF7, OTUD3, LRRC4B, PRSS35, PSMC3IP, WSCD1, MAP3K12, TMOD4, DNAJC9, CKB, DIS3, IQCJ-SCHIP1,
SMTNL2, CDC25A, ISL2, AP000705.6, CTC-471J1.10, SAXO1, C5orf46, FOXD4L3, NFE2L3, TIGD5, POFUT4, TXLNA, PMAIP1, SAFB, SHISA3, SLFNL1, SIM2, RPL17P19, WDR38, TRIM60P15, PTPRH, SLC10A5, AC006014.8, BTBD18, MMRN2,
CIBAR1P1, C6orf52, AC005363.9, POU3F2, KCNJ12, HOXD8, ADO, POLR3A, CRTAC1, ASXL3, TAS2R3, SETP6, CNRIP1, POLG2, RP11-1079K10.1, CNTN2, SLC7A3, DNAJB5, L3HYPDH, SNX32, CTC-360J11.4, AVPR1B, PRDX3P1, DLX2, ARIH2,
FZD8, RP11-63E5.1, CDC7, RNF32, ACP4, NENFP1, AL365181.1, CTD-2057J6.1, IDH3B, HOXB13, FZD4, NPRL2, RP11-572H4.1, KCNJ13, OGFOD1P1, COPS5P1, MTCO1P49, RP11-48B3.2, SAR1A, OR52B3P, ARL13A, ZNF123P, SYNE1, MTND2P7, CTC-457E21.7,
RP11-540B6.2, IGLVIVOR22-1, CLDND2, ASS1P11, RP11-678D18.1, AC073143.1, RP11-413E6.2, OR2F2, GS1-69O6.1, RP11-577N1.2, FAM90A25P, CAND2, AF241726.2, AQP4, OR4K1, RP11-12D5.2, RPS6P12, RP11-14C10.2, RP11-80I15.1, HOXB8, IL40, TRIM52, RP11-434J24.2, CICP8, JKAMPP1,
PHB1P17, VSIG8, GAL3ST3, RP11-123C5.5, CTD-2355J17.2, AC139712.2, TEX38, LEAP2, RP11-655M14.14, RPS15, FAM90A8, OR4A11P, MBL1P, SIGLECL1, HNRNPABP1, ATAD3A, LENEP, TUB, IFITM9P, RP11-170N16.1, RP11-79L9.2, IGHVII-65-1, CH25H, WFDC1, RP3-378P9.1,
GUCY1A1, RP11-83M16.1, RP11-19P22.7, RP11-622C24.1, CCNY, POU3F4, SERBP1, U82671.8, PAX6, NOA1, FAM47DP, MCMDC2, PRPS1, RP11-366M4.17, PRPF31, DENND5A, LLNLR-271C9.1, PLCE1P1, CSRP2, RPL35AP, GTPBP3, HCG4P5, AC006133.7, RSL24D1P5, ZNF787,
SMIM10, RP11-748L13.2, TCOF1, ACTRT2, PPARG, RP3-380C13.2, ALPG, RPL36A, GALNT16, RHOXF2B, H2BC26, RP11-107P7.1, AIRIM, RP11-114M5.3, HIGD1B, TRNAU1AP, TCP10L2, CPSF4L, BACC1, SOD1P2, HOXB4, RP11-598O8.1, EIF4A2P5, PRSS54, TMEM132E
